Gene list: 18667080-TableS4
Species: Homo sapiens
Database: Harmonizome dataset GeneSigDB Published Gene Signatures
Study: PMID:18667080
Link: http://genesigdb.org/genesigdb/signaturedetail.jsp?signatureId=18667080-TableS4
Set type: PubMedID
Association: gene-PubMedID associations by PubMedID of publication reporting gene signature
Measurement: association by data aggregation

Genes (160):
CHEK1, EFNB2, LGR5, CNR1, DLX2, POSTN, LTBP2, CCZ1B, KRT6B, COL17A1, COL5A1, RUNX1, PRLR, CKMT1A, LANCL1, HPGD, ZIM2, THBS1, NBPF20, TCF3, COL3A1, RAB31, SMAD6, CYP1B1, ADAMTS5,
GPM6B, TRPS1, GADD45B, ST3GAL4, DSC2, HLA-C, BACH2, KRT5, FZD7, MATR3, CXCL12, CKS2, CLU, TGFBI, HLA-B, FOXC1, NFIB, CDKN1C, NASP, CTSC, LTBP1, PRDM5, CCND1, PLAT, MYH10,
ARL4C, RORA, TGFBR2, PHLDA1, ALCAM, EDAR, PLPP3, TCF7L1, PCSK2, ADGRG2, FMOD, MFAP5, GPR87, SERPINB7, CSPG4, ITM2A, NR2F2, ACAA2, RASGRP1, TCF7, PRC1, PLAG1, CCNB1, CPE, COL6A1,
ARG2, DCLK1, CTBP2, APP, GALNT7, MERTK, NFATC1, CCNB2, BDNF, GFRA1, VSNL1, DAB2, NOX4, CRYM, TYR, SNCAIP, MITF, COL13A1, LGALS7B, VIM, LPAR1, TXN, FGFR1, ACTN1, PIK3R1,
RBMS1, SCD, SERPINB2, COL14A1, GSTM5, DUSP6, BMP2, EDNRB, MKI67, UGP2, ABCD4, KRT15, IGFBP3, CLCA2, WNT4, TNC, WNT3, WIF1, THBD, CCND2, DDX39B, DKK3, SOX9, DCT, LY6D,
ID2, L1CAM, FYN, GADD45G, ANXA1, MYO1C, PAK3, IGFBP7, ANXA2, SLC29A1, HLA-E, COL4A1, IL6ST, ID4, COL1A2, CDC6, HSPA1B, GUCY1B1, DPYSL2, PLAGL1, SPIB, MYC, AHR, TRIP6, DPYSL3,
POLE2, IGFBP5, LHX2, VCAN, RRAGD, INSIG1, FBN2, ENPP1, CD200, ALDH7A1
